# amidinotransferase activity

Organism: Macaca mulatta
Source: Gene Ontology annotations
Aspect: molecular function
Evidence codes: IEA electronic annotation

Catalysis of the reversible transfer of an amidino group to an acceptor.

Genes annotated directly (1):
- GATM (glycine amidinotransferase): enables, IEA

Identifier: GO:0015067
Synonyms: transamidinase activity
Parent terms: is a transferase activity, transferring one-carbon groups
Child terms with annotated genes: glycine amidinotransferase activity (1)
